Organism: Homo sapiens
Source: Enrichr library Rummagene transcription factors
Set type: gene sets mined from supplementary tables of open-access papers
Resource: https://rummagene.com/

Genes (51):
- DUSP10 (dual specificity phosphatase 10)
- PUM2 (pumilio RNA binding family member 2)
- GRB10 (growth factor receptor bound protein 10)
- ARID4B (AT-rich interaction domain 4B)
- ADAMTSL3 (ADAMTS like 3)
- FAT3 (FAT atypical cadherin 3)
- DNMT3A (DNA methyltransferase 3 alpha)
- ATP13A3 (ATPase 13A3)
- NFAT5 (nuclear factor of activated T cells 5)
- DAB2IP (DAB2 interacting protein)
- SH3PXD2A (SH3 and PX domains 2A)
- IGF2R (insulin like growth factor 2 receptor)
- ONECUT2 (one cut homeobox 2)
- HIPK3 (homeodomain interacting protein kinase 3)
- CRIM1 (cysteine rich transmembrane BMP regulator 1)
- TGFBR3 (transforming growth factor beta receptor 3)
- LYST (lysosomal trafficking regulator)
- VDR (vitamin D receptor)
- TLL1 (tolloid like 1)
- SLC25A22 (solute carrier family 25 member 22)
- ATXN1 (ataxin 1)
- MAP3K10 (mitogen-activated protein kinase kinase kinase 10)
- MAN2A1 (mannosidase alpha class 2A member 1)
- SCN8A (sodium voltage-gated channel alpha subunit 8)
- WWC1 (WW and C2 domain containing 1)
- SLC7A1 (solute carrier family 7 member 1)
- MYO5A (myosin VA)
- KLF13 (KLF transcription factor 13)
- RARG (retinoic acid receptor gamma)
- SEMA6B (semaphorin 6B)
- MAFK (MAF bZIP transcription factor K)
- PDE10A (phosphodiesterase 10A)
- OSBPL2 (oxysterol binding protein like 2)
- ANO8 (anoctamin 8)
- LIFR (LIF receptor subunit alpha)
- DOCK4 (dedicator of cytokinesis 4)
- MAP4 (microtubule associated protein 4)
- NFIX (nuclear factor I X)
- SLC12A5 (solute carrier family 12 member 5)
- SNX13 (sorting nexin 13)
- BMPR2 (bone morphogenetic protein receptor type 2)
- FERMT2 (FERM domain containing kindlin 2)
- PAX5 (paired box 5)
- DOCK5 (dedicator of cytokinesis 5)
- WDFY3 (WD repeat and FYVE domain containing 3)
- TNFAIP3 (TNF alpha induced protein 3)
- NAV1 (neuron navigator 1)
- FOXO1 (forkhead box O1)
- AGAP3 (ArfGAP with GTPase domain, ankyrin repeat and PH domain 3)
- PBX1 (PBX homeobox 1)
- PLXNA2 (plexin A2)

Set: PMC8063052-Table 2.XLSX-Table S2 2-BDE-47-exp Predic-Target HOXD13
Study: PMC8063052
